# spermidine metabolic process

Organism: Saccharomyces cerevisiae S288C
Source: Gene Ontology annotations
Aspect: biological process
Evidence codes: IBA biological aspect of ancestor

The chemical reactions and pathways involving spermidine, N-(3-aminopropyl)-1,4-diaminobutane.

Genes annotated directly (1):
- DYS1 (deoxyhypusine synthase): involved in, IBA

Further genes annotated to more specific terms (3):
- SPE2 (adenosylmethionine decarboxylase SPE2)
- SPE3 (spermidine synthase)
- SPE4 (spermine synthase)

Identifier: GO:0008216
Synonyms: spermidine metabolism
Parent terms: is a polyamine metabolic process
Child terms with annotated genes: spermidine biosynthetic process (3)
